Organism: Homo sapiens
Source: Probes & Drugs

Targets (71):
- GSK3B (glycogen synthase kinase 3 beta): biochemical pActivity 5.8
- BRSK1 (BR serine/threonine kinase 1): biochemical pActivity 6.3
- SGK2 (serum/glucocorticoid regulated kinase 2): biochemical pActivity 5.3
- CHUK (component of inhibitor of nuclear factor kappa B kinase complex): biochemical pActivity 5.7
- CLK2 (CDC like kinase 2): biochemical pActivity 6.0
- FLT3 (fms related receptor tyrosine kinase 3): biochemical pActivity 6.5
- INSR (insulin receptor): biochemical pActivity 6.1
- ROS1 (ROS proto-oncogene 1, receptor tyrosine kinase): biochemical pActivity 6.0
- SLK (STE20 like kinase): biochemical pActivity 6.1
- FGFR3 (fibroblast growth factor receptor 3): biochemical pActivity 6.4
- PHKG2 (phosphorylase kinase catalytic subunit gamma 2): biochemical pActivity 5.6
- LYN (LYN proto-oncogene, Src family tyrosine kinase): biochemical pActivity 6.5
- CLK4 (CDC like kinase 4): biochemical pActivity 6.6
- BLK (BLK proto-oncogene, Src family tyrosine kinase): biochemical pActivity 6.9
- STK3 (serine/threonine kinase 3): biochemical pActivity 6.2
- KDR (kinase insert domain receptor): biochemical pActivity 6.4
- RET (ret proto-oncogene): biochemical pActivity 7.2
- DYRK1A (dual specificity tyrosine phosphorylation regulated kinase 1A): biochemical pActivity 5.4
- CDK1 (cyclin dependent kinase 1): biochemical pActivity 5.3
- JAK3 (Janus kinase 3): biochemical pActivity 6.5
- PRKAA1 (protein kinase AMP-activated catalytic subunit alpha 1): biochemical pActivity 6.1
- PLK4 (polo like kinase 4): biochemical pActivity 7.2
- FRK (fyn related Src family tyrosine kinase): biochemical pActivity 5.7
- ROCK2 (Rho associated coiled-coil containing protein kinase 2): biochemical pActivity 5.4
- JAK2 (Janus kinase 2): biochemical pActivity 6.7
- IRAK4 (interleukin 1 receptor associated kinase 4): biochemical pActivity 5.3
- RPS6KB1 (ribosomal protein S6 kinase B1): biochemical pActivity 6.8
- MARK3 (microtubule affinity regulating kinase 3): biochemical pActivity 5.8
- CSNK2A1 (casein kinase 2 alpha 1): biochemical pActivity 5.4
- CSNK1G2 (casein kinase 1 gamma 2): biochemical pActivity 5.2
- CAMK2G (calcium/calmodulin dependent protein kinase II gamma): biochemical pActivity 5.7
- CAMK2D (calcium/calmodulin dependent protein kinase II delta): biochemical pActivity 5.9
- PRKD3 (protein kinase D3): biochemical pActivity 5.2
- DAPK3 (death associated protein kinase 3): biochemical pActivity 5.9
- PDPK1 (3-phosphoinositide dependent protein kinase 1): biochemical pActivity 6.2
- LCK (LCK proto-oncogene, Src family tyrosine kinase): biochemical pActivity 5.8
- PKN2 (protein kinase N2): biochemical pActivity 6.0
- MAPK9 (mitogen-activated protein kinase 9): biochemical pActivity 5.5
- FGFR1 (fibroblast growth factor receptor 1): biochemical pActivity 6.0
- FLT4 (fms related receptor tyrosine kinase 4): biochemical pActivity 6.1
- ITK (IL2 inducible T cell kinase): biochemical pActivity 6.1
- NEK4 (NIMA related kinase 4): biochemical pActivity 5.3
- SRPK1 (SRSF protein kinase 1): biochemical pActivity 6.0
- PRKD2 (protein kinase D2): biochemical pActivity 5.2
- AXL (AXL receptor tyrosine kinase): biochemical pActivity 6.7
- CHEK2 (checkpoint kinase 2): biochemical pActivity 7.3
- CHEK1 (checkpoint kinase 1): biochemical pActivity 5.6
- CSF1R (colony stimulating factor 1 receptor): biochemical pActivity 7.0
- STK17A (serine/threonine kinase 17a): biochemical pActivity 7.3
- NTRK1 (neurotrophic receptor tyrosine kinase 1): biochemical pActivity 6.6
- NTRK2 (neurotrophic receptor tyrosine kinase 2): biochemical pActivity 6.8
- MARK2 (microtubule affinity regulating kinase 2): biochemical pActivity 6.1
- MET (MET proto-oncogene, receptor tyrosine kinase): biochemical pActivity 5.6
- MAP4K4 (mitogen-activated protein kinase kinase kinase kinase 4): biochemical pActivity 6.8
- AURKB (aurora kinase B): biochemical pActivity 7.7
- AURKA (aurora kinase A): biochemical pActivity 7.45
- FLT1 (fms related receptor tyrosine kinase 1): biochemical pActivity 7.4
- BTK (Bruton tyrosine kinase): biochemical pActivity 6.1
- FER (FER tyrosine kinase): biochemical pActivity 7.6
- PDGFRB (platelet derived growth factor receptor beta): biochemical pActivity 7.22
- LIMK1 (LIM domain kinase 1): biochemical pActivity 5.8
- NEK2 (NIMA related kinase 2): biochemical pActivity 5.3
- CAMK2B (calcium/calmodulin dependent protein kinase II beta): biochemical pActivity 5.2
- MINK1 (misshapen like kinase 1): biochemical pActivity 5.4
- NTRK3 (neurotrophic receptor tyrosine kinase 3): biochemical pActivity 7.3
- SYK (spleen associated tyrosine kinase): biochemical pActivity 6.2
- ROCK1 (Rho associated coiled-coil containing protein kinase 1): biochemical pActivity 5.7
- ALK (ALK receptor tyrosine kinase): biochemical pActivity 6.7
- RPS6KA3 (ribosomal protein S6 kinase A3): biochemical pActivity 6.6
- MAP4K2 (mitogen-activated protein kinase kinase kinase kinase 2): biochemical pActivity 5.4
- CSNK1D (casein kinase 1 delta): biochemical pActivity 5.9

Compound: ORANTINIB
